Proteus mirabilis HI4320: curated Gene Ontology annotations
Source: UniProt-GOA
Evidence codes: EXP inferred from experiment; IDA direct assay; IGI genetic interaction; ISS sequence or structural similarity

bacterial-type flagellum-dependent swarming motility (biological process, GO:0071978)
- pfkA (ATP-dependent 6-phosphofructokinase): involved in, IGI with UniProtKB:B4F161 PMID:23111869

(R)-carnitine:4-(trimethylammonio)butanoate antiporter activity (molecular function, GO:0044667)
- caiT (L-carnitine/gamma-butyrobetaine antiporter): enables, EXP PMID:24101465; enables, EXP PMID:20829798

NAD-dependent protein de-2-hydroxyisobutyrylase activity (molecular function, GO:0160013)
- npdA (NAD-dependent protein deacylase): enables, IDA (has input UniProtKB:B4EUF7) PMID:31328167

NAD-dependent protein lysine deacetylase activity (molecular function, GO:0034979)
- npdA: enables, IDA (has input UniProtKB:B4EUF7) PMID:31328167

phosphopyruvate hydratase activity (molecular function, GO:0004634)
- eno (Enolase): enables, EXP PMID:31328167

protein homodimerization activity (molecular function, GO:0042803)
- hemF (Oxygen-dependent coproporphyrinogen-III oxidase): enables, ISS

ribonucleoside triphosphate phosphatase activity (molecular function, GO:0017111)
- PMI3715 (Inosine/xanthosine triphosphatase): enables, ISS

transaldolase activity (molecular function, GO:0004801)
- tal (Transaldolase): enables, ISS

bacterial-type flagellum basal body (cellular component, GO:0009425)
- flgB (Flagellar basal body rod protein FlgB): located in, ISS

periplasmic space (cellular component, GO:0042597)
- aphA (Class B acid phosphatase): located in, ISS

plasma membrane (cellular component, GO:0005886)
- siaT (Sodium/sialic acid symporter SiaT): located in, EXP PMID:29717135
- caiT: located in, EXP PMID:24101465; located in, EXP PMID:20829798
